Organism: Caenorhabditis elegans
Source: WormEnrichr library GO Biological Process AutoRIF Predicted zscore
Set type: genes predicted for the term from their co-expression with genes already linked to it

Genes (200):
aak-1, abhd-5.2, abu-3, acl-2, acs-19, acs-2, algn-12, alh-4, B0035.15, B0222.10, B0238.9, bre-3, C06B3.6, C06C3.3, C16C10.13, C18H9.5, C24A11.2, C27A2.12, C27H5.6, C30F12.2, C33B4.5, C34B4.2, C36E6.2, C39F7.1, C45G9.15,
C52A11.3, C54G4.7, C55B7.3, C56G2.15, cal-7, CC8.2, cdk-5, ced-5, cey-3, coa-4, ctns-1, cyp-13A5, D1007.10, D1054.5, D2023.6, DH11.2, dos-3, efk-1, elo-7, epic-3, F01F1.3, F12D9.2, F19B2.5, F21A9.1, F22E5.13,
F25B4.7, F25B5.5, F25H2.12, F26A3.4, F26F2.15, F28C6.8, F31F7.1, F32B5.6, F32D8.11, F42A6.6, F43H9.3, F44B9.9, F46C5.1, F53E4.1, F55B11.3, F56C9.3, F58D5.9, farl-11, gcy-34, gla-3, glb-15, gld-2, gldi-2, glt-6, gpcp-2,
grsp-1, gstk-2, him-3, him-8, hipr-1, hmgr-1, hsp-110, ikke-1, ipla-6, K02D10.4, K03B4.1, K03H1.11, K07B1.4, K09H11.9, K11H12.8, kin-14, lin-23, lpin-1, M01F1.8, mak-1, mboa-2, mdt-15, mec-19, mef-2, mlcd-1,
mmaa-1, mnk-1, mspn-1, ndx-9, nhr-114, nhr-17, nhr-19, nhr-88, nish-1, nmrk-1, npr-14, nprl-3, nra-1, nte-1, oga-1, paqr-1, pde-2, pdzd-8, pgap-3, pgl-2, pgm-1, phb-2, pigq-1, pkg-2, prmt-5,
prx-10, pxf-1, pyc-1, R05D3.12, R107.5, R10H10.7, R144.13, rab-39, rad-54.L, rde-3, rev-3, rgs-4, rtel-1, scp-1, scpl-1, scrm-4, shpk-1, slc-25A32, snb-7, snpc-1.4, spe-45, sqv-1, srbc-58, srdf-3, sru-42,
srw-78, srx-87, srxa-8, str-204, str-83, str-9, strl-1, suco-1, sulp-6, syx-18, T05B11.7, T05C12.8, T05C3.2, T06A1.6, T09F3.2, T12F5.2, T21H3.5, T23B12.6, T27F6.8, T28F12.1, tbc-20, tex-2, timp-1, tmem-107, try-6,
tsp-18, vps-51, W01A8.2, W01C8.1, W03F9.1, wrn-1, xrep-4, Y105C5A.21, Y17D7B.5, Y34D9A.8, Y37H2A.12, Y43B11AR.3, Y47H9C.9, Y57A10A.37, Y57E12AL.3, Y60A3A.8, Y71F9AL.8, Y75B8A.23, ZC21.8, zer-1, zipt-15, ZK1010.2, ZK112.5, ZK1320.14, ztf-17

Gene list: nicotinamide nucleotide metabolic process (GO:0046496)
